Organism: Homo sapiens
Source: miEAA, miRTarBase mature

microRNAs (18):
hsa-miR-623, hsa-miR-561-3p, hsa-miR-192-5p, hsa-miR-124-3p, hsa-miR-6770-5p, hsa-miR-4329, hsa-miR-6734-3p, hsa-miR-4755-5p, hsa-miR-4470, hsa-miR-335-5p, hsa-miR-6761-5p, hsa-miR-4251, hsa-miR-6832-3p, hsa-miR-5006-3p, hsa-miR-1253, hsa-miR-204-5p, hsa-miR-215-5p, hsa-miR-211-5p

microRNA set: TMTC2
